TG(24:1(15Z)/20:3n6/22:6(4Z,7Z,10Z,13Z,16Z,19Z))
Homo sapiens, Harmonizome dataset HMDB Metabolites of Enzymes

Link: http://www.hmdb.ca/metabolites/HMDB52219
Set type: metabolite
Association: protein-metabolite associations by manual literature curation
Measurement: association by literature curation

Genes (34):
- MOGAT2 (monoacylglycerol O-acyltransferase 2)
- MTTP (microsomal triglyceride transfer protein)
- APOA5 (apolipoprotein A5)
- PLB1 (phospholipase B1)
- CPT1B (carnitine palmitoyltransferase 1B)
- APOE (apolipoprotein E)
- MOGAT3 (monoacylglycerol O-acyltransferase 3)
- CEL (carboxyl ester lipase)
- APOA4 (apolipoprotein A4)
- MGLL (monoglyceride lipase)
- APOC3 (apolipoprotein C3)
- LIPG (lipase G, endothelial type)
- PNLIP (pancreatic lipase)
- P4HB (prolyl 4-hydroxylase subunit beta)
- LIPE (lipase E, hormone sensitive type)
- DGAT2 (diacylglycerol O-acyltransferase 2)
- LIPA (lipase A, lysosomal acid type)
- CPT1A (carnitine palmitoyltransferase 1A)
- APOB (apolipoprotein B)
- CPT2 (carnitine palmitoyltransferase 2)
- LIPC (lipase C, hepatic type)
- SLC27A1 (solute carrier family 27 member 1)
- CETP (cholesteryl ester transfer protein)
- LIPF (lipase F, gastric type)
- PNLIPRP2 (pancreatic lipase related protein 2 (gene/pseudogene))
- LPL (lipoprotein lipase)
- PNPLA3 (patatin like domain 3, 1-acylglycerol-3-phosphate O-acyltransferase)
- APOA1 (apolipoprotein A1)
- CD36 (CD36 molecule (CD36 blood group))
- PNLIPRP1 (pancreatic lipase related protein 1)
- DGAT1 (diacylglycerol O-acyltransferase 1)
- MOGAT1 (monoacylglycerol O-acyltransferase 1)
- PNPLA4 (patatin like domain 4, phospholipase and triacylglycerol lipase)
- CES1 (carboxylesterase 1)
